Organism: Xenopus laevis
Source: Alliance of Genome Resources disease annotations
Evidence codes: IEA electronic annotation

Associated genes (2):
- hint1.L (histidine triad nucleotide binding protein 1 L homeolog): implicated via orthology, IEA based on HINT1 (Hsa)
- hint1.S (histidine triad nucleotide binding protein 1 S homeolog): implicated via orthology, IEA based on HINT1 (Hsa)

Disease: Gamstorp-Wohlfart syndrome
A syndrome characterized by progressive weakness and atrophy of muscles in feet, legs and hands. In some patients the syndrome also causes decreased sensitivity to touch, heat or cold, particularly in the lower arms or legs.
Identifier: DOID:0050526
Synonyms: acquired neuromyotonia; AUTOSOMAL RECESSIVE AXONAL NEUROPATHY WITH NEUROMYOTONIA; autosomal recessive neuromyotonia and axonal neuropathy; continuous muscle activity syndrome; Continuous Myokymia; continuous myokymias
Parent terms: is a muscular disease; is a syndrome
